proteasome localization
Bos taurus, Gene Ontology annotations

Any process in which the proteasome is transported to, or maintained in, a specific location.

Identifier: GO:0031144
Synonyms: establishment and maintenance of proteasome localization; proteasome localisation
Parent terms: is a protein-containing complex localization
Aspect: biological process
Evidence codes: IEA electronic annotation; ISS sequence or structural similarity

Genes annotated directly (2):
- AKIRIN2 (akirin 2): involved in, ISS
- IPO9 (importin 9): involved in, IEA
